Organism: Mus musculus
Source: miEAA, GO Annotations indirect mature

microRNAs (1):
- mmu-miR-301b-3p

microRNA set: fatty acid omega-oxidation (GO:0010430)
